# oxidoreductase activity, acting on the CH-NH2 group of donors, NAD or NADP as acceptor

Organism: Xenopus tropicalis
Source: Gene Ontology annotations
Aspect: molecular function
Evidence codes: IEA electronic annotation

Catalysis of an oxidation-reduction (redox) reaction in which a CH-NH2 group acts as a hydrogen or electron donor and reduces NAD+ or NADP.

Genes annotated directly (1):
- glud1 (glutamate dehydrogenase 1): enables, IEA

Further genes annotated to more specific terms (1):
aspdh

Identifier: GO:0016639
Parent terms: is a oxidoreductase activity, acting on the CH-NH2 group of donors
Child terms with annotated genes: amino-acid dehydrogenase [NAD(P)+] activity (2)
